Relations of Homo sapiens ZNF318 in curated interaction databases, through Pathway Commons

ZNF318 interacts with ABTB2 (BioGRID) [PMID 33961781]; ACTC1 (BioGRID) [PMID 30890647]; ADAR (BioGRID) [PMID 32433965]; AP1G2 (IntAct/BioGRID) [PMID 28514442]; AP4M1 (IntAct/BioGRID) [PMID 26496610]; APOBEC3D (IntAct/BioGRID) [PMID 28514442, 33961781]; AR (BioGRID) [PMID 16469430]; ARL16 (BioGRID) [PMID 35844135]; ASB3 (IntAct/BioGRID) [PMID 28514442, 33961781]; AXIN1 (IntAct) [PMID 22682247]; B4GALT2 (BioGRID) [PMID 33961781]; B9D2 (IntAct/BioGRID) [PMID 26638075]; BAG1 (BioGRID) [PMID 33961781]; BAG2 (BioGRID) [PMID 33961781]; BAG4 (IntAct/BioGRID) [PMID 28514442, 33961781]; BAG5 (BioGRID) [PMID 32850835]; BRD4 (BioGRID) [PMID 35987950]; BRPF3 (BioGRID) [PMID 31753913]; C6orf141 (IntAct/BioGRID) [PMID 28514442, 33961781]; CARD8 (BioGRID) [PMID 26186194]; CCDC8 (BioGRID) [PMID 24711643]; CCNF (BioGRID) [PMID 33729478, 36114006]; CCT8L2 (BioGRID) [PMID 33961781]; CDC16 (IntAct/BioGRID) [PMID 28514442, 33961781]; CECR2 (BioGRID) [PMID 31753913].
ZNF318 interacts with CELA1 (IntAct/BioGRID) [PMID 28514442, 33961781]; CEP170 (IntAct) [PMID 35709258]; CEP192 (IntAct) [PMID 35709258]; CEP63 (IntAct) [PMID 35709258]; CFAP184 (BioGRID) [PMID 33961781]; CNOT9 (BioGRID) [PMID 29395067]; CORO6 (IntAct/BioGRID) [PMID 28514442]; CPNE2 (IntAct/BioGRID) [PMID 28514442, 33961781]; CPSF6 (BioGRID) [PMID 35271311]; CRYAA (BioGRID) [PMID 33961781]; DHX40 (BioGRID) [PMID 34079125]; DHX8 (BioGRID) [PMID 34079125]; DISC1 (BioGRID) [PMID 33961781]; DNAI1 (BioGRID) [PMID 33961781]; DYNLT1 (BioGRID) [PMID 26638075]; EEF1AKMT2 (BioGRID) [PMID 33961781]; EGLN3 (IntAct/BioGRID) [PMID 26972000]; ESR1 (IntAct/BioGRID) [PMID 31527615]; ESR2 (BioGRID) [PMID 29509190]; FBL (BioGRID) [PMID 26186194]; FHIP2B (IntAct/BioGRID) [PMID 26186194, 28514442, 33961781]; GATA1 (IntAct/BioGRID) [PMID 35140242]; GOLGA2 (IntAct/BioGRID) [PMID 29568061, 34079125]; GUSBP5 (BioGRID) [PMID 33961781]; H4C1 (BioGRID) [PMID 30804502].
ZNF318 interacts with H4C11 (BioGRID) [PMID 30804502]; H4C12 (BioGRID) [PMID 30804502]; H4C13 (BioGRID) [PMID 30804502]; H4C14 (BioGRID) [PMID 30804502]; H4C15 (BioGRID) [PMID 30804502]; H4C16 (BioGRID) [PMID 30804502]; H4C2 (BioGRID) [PMID 30804502]; H4C3 (BioGRID) [PMID 30804502]; H4C4 (BioGRID) [PMID 30804502]; H4C5 (BioGRID) [PMID 30804502]; H4C6 (BioGRID) [PMID 30804502]; H4C8 (BioGRID) [PMID 30804502]; H4C9 (BioGRID) [PMID 30804502]; HDAC1 (BioGRID) [PMID 34709266]; HDAC2 (BioGRID) [PMID 16469430]; HNF4A (BIND) [PMID 14988562]; HSD17B7P2 (BioGRID) [PMID 33961781]; HSPA1A (BioGRID) [PMID 33961781]; HSPA1B (BioGRID) [PMID 33961781]; HSPA2 (BioGRID) [PMID 33961781]; HSPA7 (BioGRID) [PMID 33961781]; IL17RA (IntAct/BioGRID) [PMID 28514442]; ISG15 (BioGRID) [PMID 22939629]; KDM1A (BioGRID) [PMID 34709266]; KIF14 (BioGRID) [PMID 31586073].
ZNF318 interacts with KIF20A (BioGRID) [PMID 31586073]; KRT2 (BioGRID) [PMID 33961781]; KRT38 (BioGRID) [PMID 33961781]; KYAT1 (IntAct/BioGRID) [PMID 28514442, 33961781]; LIPH (BioGRID) [PMID 26186194]; LRRC59 (IntAct/BioGRID) [PMID 30021884]; MAD2L1 (BioGRID) [PMID 33961781]; MCM2 (BioGRID) [PMID 25963833]; MDM2 (BioGRID) [PMID 24147044]; MIER2 (BioGRID) [PMID 26186194]; MMS19 (BioGRID) [PMID 22678362]; MYC (BioGRID) [PMID 30415952]; NAA40 (BioGRID) [PMID 33916271]; NBEAL2 (IntAct) [PMID 29187380]; NCAPH2 (IntAct/BioGRID) [PMID 28514442, 33961781]; NMNAT2 (BioGRID) [PMID 33961781]; NUP43 (BioGRID) [PMID 26912792, 37689310]; NUP50 (BioGRID) [PMID 34079125]; P4HA3 (IntAct/BioGRID) [PMID 28514442, 33961781]; PHF21A (BioGRID) [PMID 34709266]; PHLPP1 (BioGRID) [PMID 33397691]; PML (BioGRID) [PMID 34795231]; PNMA1 (BioGRID) [PMID 26186194]; PPP1CC (BioGRID) [PMID 23080069, 30344098]; PRNP (BioGRID) [PMID 36543142].
ZNF318 interacts with PRPF39 (IntAct/BioGRID) [PMID 28514442, 33961781]; PTEN (BioGRID) [PMID 30631154]; RARRES1 (BioGRID) [PMID 33961781]; RCOR1 (BioGRID) [PMID 34709266]; RNF43 (BioGRID) [PMID 34702444]; RPGRIP1L (IntAct/BioGRID) [PMID 26638075]; RPS2P32 (BioGRID) [PMID 33961781]; SF3A1 (BioGRID) [PMID 35271311]; SGTB (IntAct/BioGRID) [PMID 26496610]; SIRT6 (IntAct/BioGRID) [PMID 28514442, 34244565]; SIRT7 (BioGRID) [PMID 22586326]; SLX4 (BioGRID) [PMID 37071664]; SMG7 (BioGRID) [PMID 29395067]; SMUG1 (BioGRID) [PMID 33961781]; SNRNP40 (BioGRID) [PMID 37689310]; SNRPA (BioGRID) [PMID 35271311]; SNRPB (BioGRID) [PMID 35271311]; SNRPC (BioGRID) [PMID 35271311]; SP7 (IntAct/BioGRID) [PMID 35140242]; SYNE3 (BioGRID) [PMID 34079125]; TCTE1 (IntAct) [PMID 26638075]; TERF2IP (BioGRID) [PMID 34079125]; TIPARP (BioGRID) [PMID 35439318]; TLE3 (BioGRID) [PMID 37689310]; TLK2 (IntAct) [PMID 33323470].
ZNF318 interacts with TNIP2 (BioGRID) [PMID 27609421]; TRIM37 (BioGRID) [PMID 32908313]; TRIM52 (BioGRID) [PMID 33961781]; TRIM66 (BioGRID) [PMID 31753913]; VCPIP1 (BioGRID) [PMID 33961781]; VIRMA (BioGRID) [PMID 29507755]; VPS35 (BioGRID) [PMID 35271311]; XRCC6 (BioGRID) [PMID 30585729]; ZBTB46 (BioGRID) [PMID 26186194]; ZRANB1 (BioGRID) [PMID 35944360].